microRNA: mmu-miR-6997-3p
Species: Mus musculus
Database: DIANA-TarBase v9

Targets supported by HITS-CLIP (1):
- Ubr2 (ubiquitin protein ligase E3 component n-recognin 2)
